Kinase: HIPK1 (homeodomain interacting protein kinase 1)
Species: Homo sapiens
Database: KEA3, mentha library
Content: binding partners from mentha

Interacting proteins (19):
A2M, ATP13A2, DAXX, DDX54, FHL3, FOXP3, GLUL, HAX1, MDM2, NEB, PARK7, PKM, PRPF40A, RASSF5, SIAH1, SKIL, SNIP1, TP53, UBE2I
